microRNA set: FBXO11
Species: Homo sapiens
Database: miEAA, NPInter mature

microRNAs (183):
hsa-miR-2117, hsa-miR-520a-3p, hsa-miR-513c-5p, hsa-miR-548l, hsa-miR-323a-3p, hsa-miR-665, hsa-miR-670-5p, hsa-miR-1179, hsa-miR-374b-3p, hsa-miR-369-3p, hsa-miR-3133, hsa-miR-1200, hsa-miR-449c-3p, hsa-miR-571, hsa-miR-4295, hsa-miR-520a-5p, hsa-miR-363-3p, hsa-miR-373-3p, hsa-miR-342-3p, hsa-miR-3134, hsa-miR-501-3p, hsa-miR-7153-5p, hsa-miR-759, hsa-miR-142-3p, hsa-miR-21-3p,
hsa-miR-320d, hsa-miR-541-3p, hsa-miR-93-3p, hsa-miR-4307, hsa-miR-514b-3p, hsa-miR-146a-3p, hsa-miR-3666, hsa-miR-382-5p, hsa-miR-586, hsa-miR-454-3p, hsa-miR-204-3p, hsa-miR-186-3p, hsa-miR-1911-3p, hsa-miR-616-3p, hsa-miR-26a-2-3p, hsa-miR-4782-5p, hsa-miR-1283, hsa-miR-520d-3p, hsa-miR-1237-3p, hsa-miR-298, hsa-miR-376b-3p, hsa-miR-548c-3p, hsa-miR-2116-3p, hsa-miR-544b, hsa-miR-6866-3p,
hsa-miR-328-3p, hsa-miR-942-5p, hsa-miR-1227-3p, hsa-miR-5195-3p, hsa-miR-891b, hsa-miR-651-5p, hsa-miR-335-3p, hsa-miR-25-3p, hsa-miR-27a-3p, hsa-miR-582-3p, hsa-miR-27b-3p, hsa-miR-3120-3p, hsa-miR-30e-3p, hsa-miR-1226-3p, hsa-miR-302b-3p, hsa-miR-1263, hsa-miR-32-3p, hsa-miR-495-3p, hsa-miR-211-3p, hsa-miR-379-3p, hsa-miR-20b-3p, hsa-miR-526b-3p, hsa-miR-4264, hsa-miR-4284, hsa-miR-551b-3p,
hsa-miR-23b-3p, hsa-miR-192-3p, hsa-miR-23a-3p, hsa-miR-3201, hsa-miR-1184, hsa-miR-130b-3p, hsa-miR-200c-3p, hsa-miR-31-5p, hsa-miR-129-5p, hsa-miR-487a-3p, hsa-miR-622, hsa-miR-2053, hsa-miR-367-3p, hsa-miR-3159, hsa-miR-106b-3p, hsa-miR-429, hsa-miR-3145-3p, hsa-miR-137-3p, hsa-miR-129-2-3p, hsa-miR-146b-5p, hsa-miR-1302, hsa-miR-520e-3p, hsa-miR-4261, hsa-miR-3182, hsa-miR-301a-3p,
hsa-miR-1178-3p, hsa-miR-1279, hsa-miR-302c-3p, hsa-miR-302a-3p, hsa-miR-330-3p, hsa-miR-302d-3p, hsa-miR-302e, hsa-miR-494-3p, hsa-miR-30d-3p, hsa-miR-519d-3p, hsa-miR-935, hsa-miR-4298, hsa-miR-1287-5p, hsa-miR-5590-3p, hsa-miR-92b-3p, hsa-miR-4255, hsa-miR-154-3p, hsa-miR-452-3p, hsa-miR-1301-3p, hsa-miR-4252, hsa-miR-138-2-3p, hsa-miR-633, hsa-miR-187-3p, hsa-miR-92a-1-5p, hsa-miR-664a-3p,
hsa-miR-590-3p, hsa-miR-570-3p, hsa-miR-1292-5p, hsa-miR-217-5p, hsa-miR-374a-3p, hsa-miR-376a-3p, hsa-miR-326, hsa-miR-150-3p, hsa-miR-548b-3p, hsa-miR-382-3p, hsa-miR-130a-3p, hsa-miR-376c-3p, hsa-miR-466, hsa-miR-4317, hsa-miR-23c, hsa-miR-520d-5p, hsa-miR-646, hsa-miR-30a-3p, hsa-miR-145-3p, hsa-miR-520b-3p, hsa-miR-410-3p, hsa-miR-3127-5p, hsa-miR-3165, hsa-miR-1243, hsa-miR-543,
hsa-miR-384, hsa-miR-188-3p, hsa-miR-106a-3p, hsa-miR-4429, hsa-miR-520c-3p, hsa-miR-4324, hsa-miR-520f-3p, hsa-miR-301b-3p, hsa-miR-372-3p, hsa-miR-215-5p, hsa-miR-223-3p, hsa-miR-221-3p, hsa-miR-1912-3p, hsa-miR-550a-3p, hsa-miR-22-3p, hsa-miR-892c-3p, hsa-miR-149-3p, hsa-miR-493-3p, hsa-miR-1264, hsa-miR-657, hsa-miR-655-3p, hsa-miR-155-3p, hsa-miR-4676-3p, hsa-miR-140-3p, hsa-miR-581,
hsa-miR-302f, hsa-miR-320c, hsa-miR-15b-3p, hsa-miR-1261, hsa-miR-3130-3p, hsa-miR-5688, hsa-miR-412-3p, hsa-miR-320b
